# deoxynucleoside phosphate kinase activity, ATP as phosphate donor

Organism: Macaca mulatta
Source: Gene Ontology annotations
Aspect: molecular function
Evidence codes: IBA biological aspect of ancestor

Catalysis of the reaction: a 2'-deoxyribonucleoside 5'-phosphate + ATP = a 2'-deoxyribonucleoside 5'-diphosphate + ADP.

Genes annotated directly (1):
- CMPK2 (cytidine/uridine monophosphate kinase 2): enables, IBA

Further genes annotated to more specific terms (5):
CMPK1, DTYMK, AK7, AK1, AK8

Identifier: GO:0047507
Parent terms: is a phosphotransferase activity, phosphate group as acceptor; is a nucleobase-containing compound kinase activity
Child terms with annotated genes: dTMP kinase activity (1); dCMP kinase activity (3); dAMP kinase activity (2)
